Organism: Drosophila melanogaster
Source: FlyEnrichr library GO Biological Process GeneRIF Predicted zscore
Set type: genes predicted for the term from their co-expression with genes already linked to it

Genes (14):
- Akap200 (A kinase anchor protein 200)
- arm (armadillo)
- BubR1 (Bub1-related kinase)
- Ced-12 (Ced-12)
- cos (costa)
- CycY (Cyclin Y)
- Git (G protein-coupled receptor kinase interacting ArfGAP)
- hyx (hyrax)
- koi (klaroid)
- kuz (kuzbanian)
- Lam (Lamin)
- pins (partner of inscuteable)
- Src42A (Src oncogene at 42A)
- Vang (Van Gogh)

Gene set: negative regulation of cell migration (GO:0030336)
